Organism: Homo sapiens
Source: DisGeNET, curated associations
Class: Neoplastic Process

Associated genes (18):
- NQO1 (NAD(P)H quinone dehydrogenase 1): score 0.30; CTD; 1 papers
- MECOM (MDS1 and EVI1 complex locus): score 0.30; CTD; 1 papers
- HDAC2 (histone deacetylase 2): score 0.30; CTD; 1 papers
- KMT2A (lysine methyltransferase 2A): score 0.30; CTD; 2 papers
- RAD21 (RAD21 cohesin complex component): score 0.30; CTD; 1 papers
- SMARCD2 (SWI/SNF related BAF chromatin remodeling complex subunit D2): score 0.30; CTD; 1 papers
- SPI1 (Spi-1 proto-oncogene): score 0.30; CTD; 1 papers
- PRDX2 (peroxiredoxin 2): score 0.30; CTD; 1 papers
- TOP2B (DNA topoisomerase II beta): score 0.30; CTD; 1 papers
- VEGFA (vascular endothelial growth factor A): score 0.30; CTD; 1 papers
- SMC1A (structural maintenance of chromosomes 1A): score 0.30; CTD; 1 papers
- SMC3 (structural maintenance of chromosomes 3): score 0.30; CTD; 1 papers
- STAG2 (STAG2 cohesin complex component): score 0.30; CTD; 1 papers
- SETBP1 (SET binding protein 1): score 0.30; CTD; 1 papers
- AGO2 (argonaute RISC catalytic component 2): score 0.30; CTD; 1 papers
- GSKIP (GSK3B interacting protein): score 0.30; CTD; 1 papers
- ATG2B (autophagy related 2B): score 0.30; CTD; 1 papers
- KMT2E (lysine methyltransferase 2E (inactive)): score 0.30; CTD; 1 papers

Disease: Leukemia, Monocytic, Chronic
UMLS: C0023466
